GO term: voltage-gated monoatomic ion channel activity involved in regulation of postsynaptic membrane potential
Species: Gallus gallus
Database: Gene Ontology annotations
Description: Any voltage-gated ion channel activity that is involved in regulation of postsynaptic membrane potential.
Identifier: GO:1905030
Synonyms: voltage gated ion channel activity involved in regulation of post-synaptic membrane potential; voltage gated ion channel activity involved in regulation of postsynaptic membrane potential; voltage-dependent ion channel activity involved in regulation of post-synaptic membrane potential; voltage-dependent ion channel activity involved in regulation of postsynaptic membrane potential; voltage-gated ion channel activity involved in regulation of post-synaptic membrane potential
Parent terms: is a voltage-gated monoatomic ion channel activity
Aspect: molecular function
Evidence codes: IBA biological aspect of ancestor; IEA electronic annotation

Genes annotated directly (2):
- KCND2 (potassium voltage-gated channel subfamily D member 2): enables, IBA; IEA
- KCNK7 (potassium two pore domain channel subfamily K member 7): enables, IEA
